Hypercapnia
Homo sapiens, Harmonizome dataset DisGeNET Gene-Phenotype Associations

Abnormally elevated blood carbon dioxide (CO2) level. (Human Phenotype Ontology, HP_0012416)

Link: https://www.disgenet.org/browser/0/1/0/C0020440
Set type: phenotype
Association: gene-phenotype associations curated from genetic association studies
Measurement: genetic association by data aggregation from genome-wide association and other genetic association studies

Genes (11):
ARG1, ASCL1, CACNA1S, EDN1, EDN3, GDNF, NPPA, PDYN, PHOX2B, RET, RYR1
